MP:0001188 hyperpigmentation
Mus musculus, Enrichr library MGI Mammalian Phenotype 2017

Set type: genes associated with a phenotype

Genes (14):
- Kitl (kit ligand)
- Krt9 (keratin 9)
- Gnaq (guanine nucleotide binding protein, alpha q polypeptide)
- Rpl27a (ribosomal protein L27A)
- Pot1b (protection of telomeres 1B)
- Grm1 (glutamate receptor, metabotropic 1)
- Aldh2 (aldehyde dehydrogenase 2, mitochondrial)
- Drd2 (dopamine receptor D2)
- Prkdc (protein kinase, DNA activated, catalytic polypeptide)
- Gna11 (guanine nucleotide binding protein, alpha 11)
- Kit (Kit proto-oncogene receptor tyrosine kinase)
- Mc1r (melanocortin 1 receptor)
- Rad50 (RAD50 double strand break repair protein)
- Krt1 (keratin 1)
